GO term: nuclear polyadenylation-dependent snoRNA catabolic process
Species: Xenopus tropicalis
Database: Gene Ontology annotations
Description: The chemical reactions and pathways occurring in the nucleus and resulting in the breakdown of a small nucleolar RNA (snoRNA) molecule, initiated by the enzymatic addition of a sequence of adenylyl residues (polyadenylation) at the 3' end the target snoRNA.
Identifier: GO:0071036
Parent terms: is a sno(s)RNA catabolic process; is a nuclear RNA surveillance
Aspect: biological process
Evidence codes: IBA biological aspect of ancestor

Genes annotated directly (2):
- exosc10 (exosome component 10): involved in, IBA
- zcchc7 (zinc finger, CCHC domain containing 7): involved in, IBA
